# Onychomadesis

Organism: Homo sapiens
Source: Human Phenotype Ontology gene annotations

Complete shedding (separation) of the nail from the proximal matrix. Onychomadesis is the proximal separation of the nail plate from the nail matrix due to a temporary cessation of nail growth.

Genes with this phenotype in their diseases (2):
- KRT5 (keratin 5): Localized Epidermolysis Bullosa Simplex 2C (OMIM:619594, 1/1)
- HLA-C (major histocompatibility complex, class I, C): psoriasis 1 (OMIM:177900)

Identifier: HP:0025088
Parent terms: is a Onycholysis
